# ZNF397 (zinc finger protein 397)

Organism: Homo sapiens
Source: ChEA3 tissue library, all tissues
Content: genes co-expressed with the factor in samples of this tissue

Co-expressed genes (300):
GDPGP1, BTBD7P1, SHOX, RBM22P2, DNASE1, HNRNPA1P54, SPATA4, RPSAP48, ZNF26, PCDHB1, S1PR2, NDUFV3, CACNA1D, PPARA, FADS3, TPH1, ZBTB8B, LIN52, CACNA1A, RP11-38O23.4, RP11-44M6.3, PDZD7, HS3ST1, MOGAT3, NEUROD2,
SINHCAFP3, GOLM2, MARVELD2, SAG, CA5A, MMAB, ZBTB20, RP5-994D16.11, RP11-93O17.2, TRIM72, LIPH, CTD-2521M24.4, ZNF891, ZBTB25, BAP1, PGBD4, TTC17, TSLIG3C, RPS6KA5, FAM221A, ZBTB8A, FBXL17, BPNT1, ZNF793, RSKR,
ZNF688, MCF2L2, CNNM2, CNR2, HERC2P5, ZNF66, RPLP0P2, HERC2P8, HNRNPA1P40, LMOD3, SLC35E3, USP8, ZNF70, CMB9-22P13.1, YIPF4, GPALPP1, MTHFD2P1, SPATA17, LRRC69, RP11-503N18.5, NPM1P40, MYO3B, HEPACAM, ZNF431, SLC2A4,
GBP1P1, ACVR2A, ZNF382, COMMD4, AL354828.2, ZC3H8, USHBP1, RAD54L2, ZNF556, GTF2IRD2, CHST5, FAM184B, AP4S1, CHST12, XPNPEP3, RP11-111M22.2, RP4-569D19.5, MPV17L, C4orf36, ASB3, TRIM73, RP1-34L19.1, OPRD1, ALG14, RP11-307A17.2,
SLITRK4, ZNF557, SUZ12P1, ZNF347, ZNF320, RAB12, ZNF713, ZNF506, SLC29A4, RP11-358L22.2, RHD, SLC60A2P1, NPFFR1, KIAA1210, U2AF1L4, MORN3, ORC4, SRGAP3, C2orf92, ARHGEF26, RNFT2, SFI1, CRYBB2P1, ZNF716, AC006509.7,
ZNF283, NEGR1, ZNF445, GEMIN6, METTL21A, MPLKIP, ZNF527, PDE11A, FOXP1, ADAMTSL3, BCAS4, RP11-820K3.2, NIFKP4, CDKL5, AC073065.3, HINFP, ZNF8, GPM6A, SCAND2P, AFMID, AC156455.2, SLC9A4, TTC7B, RP3-499B10.3, PCNX2,
TCF23, CATSPERG, RILPL1, DNMT3A, WTIP, AGO3, ARID3A, FBXL18, FAM124A, SLC25A16, CCNB3P1, KLLN, ZNF419, FAM227A, L2HGDH, C5AR2, FSIP2, CDKL1, PGM5P2, EFCAB11, SLITRK5, BMPR1B, PLEKHA3, RPAIN, PDE6A,
SHISA9, GMFB, RP11-286N22.8, GABPB2, TOGARAM2, SRGAP1, RP13-93L13.2, C2orf81, SPINK9, KCNMB1, TMSB15A, ZNF674, ZNF665, KCNG4, SPIRE2, DRAXIN, MARVELD3, RP11-586D19.1, FTO, LRRC37A, ATP1A4, RP5-1000K24.2, WIPF3, CPT1C, EMX2,
IZUMO2, CHST6, AC000367.1, ATAD3C, PAAF1, YWHAQP5, GNRHR2, WDPCP, ZNF605, OLA1P3, ZNF714, C15orf40, TFAP4, ZNF383, CSPG4P12, RNF168, ZNF570, NMNAT1, SLC36A2, HMGN1P14, ZNF273, VRK3, TCTN1, CRPPA, ODF2L,
MGAT4C, GPLD1, RP11-354K4.1, TCEANC2, CRYZL1, CTC-281F24.3, LRCH3, KB-1980E6.2, XKR4, GTF2H5, NUDT6, ZNF774, KCNJ15, SCLY, PPIL6, AC016712.1, GON4L, EFR3B, DMAC2L, PEX26, KIR3DX1, APOOL, ZNG1C, CRX, LLNLF-187D8.1,
ACBD7, ZKSCAN3, CROCCP3, INMT, CEP43, SIX3, RP11-617J18.1, FZD3, KCNJ3, TMEM266, TSLIG1, HTATSF1P1, HCAR1, ZNF414, PCDHA4, TLCD2, NEDD4, SCRG1, LRRC57, LRAT, ZDHHC15, ZNF462, ADGRD2, ZNF829, ZFP14,
C17orf75, STPG1, GRAMD4P3, LPIN3, TNRC6B, SLC19A4P, CHRNB4, RP11-473P24.2, RP11-10O17.1, CABP4, TMEM212, TMEM68, NTNG1, LINC02210, OPHN1, PDGFA, ZNF726, MIX23, DISP2, ZNF99, RP11-154D6.2, FBXO48, PPP5D1P, COA8, ZNF785
